Organism: Homo sapiens
Source: Probes & Drugs

Targets (19):
- CAMK1G (calcium/calmodulin dependent protein kinase IG): inhibitor; biochemical pActivity 7.17
- CDK16 (cyclin dependent kinase 16): inhibitor; biochemical pActivity 5.65
- CDK2 (cyclin dependent kinase 2): inhibitor; biochemical pActivity 5.74
- CDK4 (cyclin dependent kinase 4): inhibitor; biochemical pActivity 5.95
- CDK9 (cyclin dependent kinase 9): inhibitor; biochemical pActivity 6.92
- CDKL5 (cyclin dependent kinase like 5): inhibitor; biochemical pActivity 8.07
- CLK1 (CDC like kinase 1): inhibitor; biochemical pActivity 7.54
- CLK4 (CDC like kinase 4): inhibitor; biochemical pActivity 7.04
- CSNK1D (casein kinase 1 delta): inhibitor; biochemical pActivity 5.99
- CSNK1E (casein kinase 1 epsilon): inhibitor; biochemical pActivity 5.65
- DYRK1A (dual specificity tyrosine phosphorylation regulated kinase 1A): inhibitor; biochemical pActivity 6.28
- FLT3 (fms related receptor tyrosine kinase 3): inhibitor; biochemical pActivity 6.99
- GSK3A (glycogen synthase kinase 3 alpha): inhibitor; biochemical pActivity 7.35
- GSK3B (glycogen synthase kinase 3 beta): inhibitor; biochemical pActivity 7.3; cellular pActivity 8.0
- NEK9 (NIMA related kinase 9): inhibitor; biochemical pActivity 5.92
- NNT (nicotinamide nucleotide transhydrogenase): inhibitor; biochemical pActivity 5.81
- NUAK1 (NUAK family kinase 1): inhibitor; biochemical pActivity 6.3
- RIOK2 (RIO kinase 2): inhibitor; biochemical pActivity 5.8
- TGFBR2 (transforming growth factor beta receptor 2): inhibitor; biochemical pActivity 7.15

Compound: PYRAZOLOPYRIDAZINE 1
